Absent Linear Vestibular Evoked Potential MP:0004813
Mus musculus, Enrichr library MGI Mammalian Phenotype Level 4 2024

Set type: genes associated with a phenotype
Resource: http://www.informatics.jax.org/

Genes (19):
- Ap3d1 (adaptor-related protein complex 3, delta 1 subunit)
- Atp2b2 (ATPase, Ca++ transporting, plasma membrane 2)
- Cdh23 (cadherin related 23 (otocadherin))
- Cyba (cytochrome b-245, alpha polypeptide)
- Espn (espin)
- Hr (Hr, lysine demethylase and nuclear receptor corepressor)
- Kcna10 (potassium voltage-gated channel, shaker-related subfamily, member 10)
- Kcne1 (potassium voltage-gated channel, Isk-related subfamily, member 1)
- Myo6 (myosin VI)
- Myo7a (myosin VIIA)
- Nox3 (NADPH oxidase 3)
- Otop1 (otopetrin 1)
- Pcdh15 (protocadherin 15)
- Pou3f4 (POU domain, class 3, transcription factor 4)
- Mbp (myelin basic protein)
- Slc30a4 (solute carrier family 30 (zinc transporter), member 4)
- Sobp (sine oculis binding protein)
- Sptbn4 (spectrin beta, non-erythrocytic 4)
- Ush1g (USH1 protein network component sans)
